Disease: Acute Coronary Syndrome
Species: Rattus norvegicus
Database: Rat Genome Database disease ontology annotations
Description: An episode of MYOCARDIAL ISCHEMIA that generally lasts longer than a transient anginal episode that ultimately may lead to MYOCARDIAL INFARCTION.
Identifier: DOID:9001686
Synonyms: acute coronary syndromes
Parent terms: is a syndrome; is a Myocardial Ischemia
Evidence codes: IEP expression pattern; ISO sequence orthology

Genes annotated directly (56):
- Actg1 (actin, gamma 1): ISO from CTD PMID:21751358
- Ager (advanced glycosylation end product-specific receptor): ISO PMID:21663912
- Alb (albumin): treatment, ISO PMID:20716836
- Arhgdib (Rho GDP dissociation inhibitor beta): ISO from CTD PMID:21751358
- Capzb (capping actin protein of muscle Z-line subunit beta): ISO from CTD PMID:21751358
- Ccn1 (cellular communication network factor 1): susceptibility, ISO PMID:33906697
- Cd40 (CD40 molecule): ISO PMID:21091218
- Cd40lg (CD40 ligand): ISO PMID:20170788 | treatment, ISO PMID:31624788
- Ckb (creatine kinase B): ISO from CTD PMID:15966572
- Ckm (creatine kinase, M-type): ISO from CTD PMID:15966572
- Crp (C-reactive protein): ISO from CTD PMID:15966572; ISO PMID:18973750; ISO PMID:21794939
- Cyp2c6 (cytochrome P450, family 2, subfamily C, polypeptide 6): ISO from ClinVar PMID:27441996 | treatment, ISO PMID:34384383
- Eno1 (enolase 1): ISO from CTD PMID:21751358
- F2 (coagulation factor II, thrombin): ISO PMID:21496882
- Fasn (fatty acid synthase): ISO from CTD PMID:23305094
- Fto (FTO, alpha-ketoglutarate dependent dioxygenase): susceptibility, ISO PMID:20362563
- Gapdh (glyceraldehyde-3-phosphate dehydrogenase): ISO from CTD PMID:21751358
- Gch1 (GTP cyclohydrolase 1): ISO PMID:26232608
- Gp6 (glycoprotein 6): ISO PMID:17340467 | disease progression, ISO PMID:20071043
- Gpx1 (glutathione peroxidase 1): ISO PMID:28298473
- Gpx3 (glutathione peroxidase 3): ISO PMID:28298473
- Gpx4 (glutathione peroxidase 4): ISO PMID:28298473
- Gsn (gelsolin): ISO from CTD PMID:21751358
- Gstp1 (glutathione S-transferase pi 1): ISO from CTD PMID:21751358
- Hspa1a (heat shock protein family A (Hsp70) member 1A): ISO PMID:21849784
- Hspa1b (heat shock protein family A (Hsp70) member 1B): ISO PMID:21849784
- Hspa8 (heat shock protein family A (Hsp70) member 8): ISO from CTD PMID:21751358
- Hspd1 (heat shock protein family D (Hsp60) member 1): ISO from CTD PMID:21751358
- Il6 (interleukin 6): ISO from CTD PMID:23305094; ISO PMID:32178736 | treatment, IEP PMID:32178736
- Itgb3 (integrin subunit beta 3): ISO from CTD PMID:15840736
- Ldhb (lactate dehydrogenase B): ISO from CTD PMID:21751358
- Mir126a (microRNA 126a): ISO PMID:27900989
- Mir145 (microRNA 145): disease progression, ISO PMID:32178736 | treatment, IEP PMID:32178736
- Mmp9 (matrix metallopeptidase 9): ISO from CTD PMID:20981132
- Ogg1 (8-oxoguanine DNA glycosylase): susceptibility, ISO PMID:23368530
- Pappa (pappalysin 1): ISO from CTD PMID:11586954
- Pdia3 (protein disulfide isomerase family A, member 3): ISO from CTD PMID:21751358
- Pecam1 (platelet and endothelial cell adhesion molecule 1): ISO PMID:22336504
- Phactr1 (phosphatase and actin regulator 1): exacerbates, ISO PMID:32857129
- Pla2g7 (phospholipase A2 group VII): disease progression, ISO PMID:22024276
- Pon1 (paraoxonase 1): ISO from CTD PMID:26241956
- Psmb1 (proteasome 20S subunit beta 1): ISO from CTD PMID:21751358
- Rab7b (Rab7b, member RAS oncogene family): ISO from CTD PMID:21751358
- Rbp4 (retinol binding protein 4): onset, ISO PMID:32449048 | severity, ISO PMID:25437889
- S100b (S100 calcium binding protein B): ISO PMID:21663912
- Serpinc1 (serpin family C member 1): ISO from CTD PMID:7923645
- Sod2 (superoxide dismutase 2): ISO from CTD PMID:21751358
- Tlr4 (toll-like receptor 4): ISO from CTD PMID:20981132
- Tnf (tumor necrosis factor): ISO from CTD PMID:20981132; ISO PMID:32178736 | treatment, IEP PMID:32178736
- Tnni3 (troponin I3, cardiac type): ISO from CTD PMID:15966572
- Tnnt2 (troponin T2, cardiac type): ISO from CTD PMID:15966572
- Tpm4 (tropomyosin 4): ISO from CTD PMID:21751358
- Tuba1c (tubulin, alpha 1C): ISO from CTD PMID:21751358
- Tubb1 (tubulin, beta 1 class VI): ISO from CTD PMID:21751358
- Vcl (vinculin): ISO from CTD PMID:21751358
- Vim (vimentin): ISO from CTD PMID:21751358
